Organism: Homo sapiens
Source: Human Protein Atlas

Genes (416):
- ABCC4: (cell type enhanced, 381.3 nCPM)
- ABHD4: (cell type enhanced, 51.6 nCPM)
- ADRA2A: (cell type enhanced, 23.8 nCPM)
- ALYREF: (cell type enhanced, 90.3 nCPM)
- ANGPT1: (cell type enhanced, 636.7 nCPM)
- ANK1: (cell type enhanced, 119.8 nCPM)
- ANKLE1: (cell type enhanced, 11.5 nCPM)
- ANP32B: (cell type enhanced, 893.1 nCPM)
- ANP32E: (cell type enhanced, 202.1 nCPM)
- APOBEC3B: (cell type enhanced, 4.6 nCPM)
- APOBEC3C: (cell type enhanced, 3.8 nCPM)
- ARHGAP11A: (cell type enhanced, 3.1 nCPM)
- ARHGDIB: (cell type enhanced, 604.4 nCPM)
- ASPM: (cell type enhanced, 172.3 nCPM)
- ATAD2 (ATPase family AAA domain containing 2): (cell type enhanced, 229.1 nCPM)
- ATAD5: (cell type enhanced, 119.7 nCPM)
- ATP2A3 (ATPase sarcoplasmic/endoplasmic reticulum Ca2+ transporting 3): (cell type enhanced, 167.4 nCPM)
- ATP6V0A2: (cell type enhanced, 168.3 nCPM)
- AURKB: (cell type enhanced, 41.1 nCPM)
- BEND4: (cell type enhanced, 14.3 nCPM)
- BIRC5: (cell type enhanced, 121.8 nCPM)
- BLM: (cell type enhanced, 87.2 nCPM)
- BMP2K (BMP2 inducible kinase): (cell type enhanced, 438.5 nCPM)
- BOLA2-SMG1P6: (cell type enhanced, 2.9 nCPM)
- BPIFB3: (cell type enhanced, 1.6 nCPM)
- BRCA1: (cell type enhanced, 147.3 nCPM)
- BRCA2: (cell type enhanced, 120.3 nCPM)
- BRIP1: (cell type enhanced, 177.1 nCPM)
- BTK: (cell type enhanced, 89.9 nCPM)
- BUB1: (cell type enhanced, 67.6 nCPM)
- BUB1B: (cell type enhanced, 39.4 nCPM)
- C11orf21: (cell type enhanced, 24.0 nCPM)
- C16orf54: (cell type enhanced, 19.6 nCPM)
- C18orf54: (cell type enhanced, 22.8 nCPM)
- C3orf80 (chromosome 3 open reading frame 80): (cell type enhanced, 9.3 nCPM)
- CBFA2T3: (cell type enhanced, 136.8 nCPM)
- CCDC15 (coiled-coil domain containing 15): (cell type enhanced, 38.6 nCPM)
- CCDC175: (cell type enhanced, 182.9 nCPM)
- CCDC28B: (cell type enhanced, 54.8 nCPM)
- CCNA2: (cell type enhanced, 65.0 nCPM)
- CCND2: (cell type enhanced, 31.1 nCPM)
- CCNE2: (cell type enhanced, 39.9 nCPM)
- CCNF (cyclin F): (cell type enhanced, 30.1 nCPM)
- CD109: (cell type enhanced, 118.2 nCPM)
- CD274: (cell type enhanced, 55.8 nCPM)
- CD38 (CD38 molecule): (cell type enhanced, 177.9 nCPM)
- CD69: (group enriched, 1010.7 nCPM)
- CD84: (cell type enhanced, 135.3 nCPM)
- CDC20: (cell type enhanced, 62.4 nCPM)
- CDC25A: (cell type enhanced, 20.4 nCPM)
- CDC25C: (cell type enhanced, 34.3 nCPM)
- CDC45: (cell type enhanced, 40.1 nCPM)
- CDC6 (cell division cycle 6): (cell type enhanced, 39.2 nCPM)
- CDCA2 (cell division cycle associated 2): (cell type enhanced, 40.2 nCPM)
- CDCA3: (cell type enhanced, 30.1 nCPM)
- CDCA5: (cell type enhanced, 38.3 nCPM)
- CDCA7: (cell type enhanced, 52.7 nCPM)
- CDCA8: (cell type enhanced, 42.5 nCPM)
- CDH6: (cell type enhanced, 112.3 nCPM)
- CDK1: (cell type enhanced, 97.8 nCPM)
- CDK6: (cell type enhanced, 1154.0 nCPM)
- CDT1: (cell type enhanced, 49.1 nCPM)
- CENPA: (cell type enhanced, 36.3 nCPM)
- CENPE: (cell type enhanced, 159.6 nCPM)
- CENPF: (cell type enhanced, 387.8 nCPM)
- CENPH: (cell type enhanced, 60.5 nCPM)
- CENPI: (cell type enhanced, 31.9 nCPM)
- CENPK: (cell type enhanced, 163.0 nCPM)
- CENPM: (cell type enhanced, 56.8 nCPM)
- CEP55: (cell type enhanced, 31.1 nCPM)
- CHAF1A: (cell type enhanced, 90.1 nCPM)
- CHEK1 (checkpoint kinase 1): (cell type enhanced, 87.2 nCPM)
- CHEK2: (cell type enhanced, 46.7 nCPM)
- CHML: (cell type enhanced, 9.0 nCPM)
- CIP2A: (cell type enhanced, 53.7 nCPM)
- CIT: (cell type enhanced, 114.7 nCPM)
- CKAP2: (cell type enhanced, 103.8 nCPM)
- CKAP2L: (cell type enhanced, 130.0 nCPM)
- CLEC11A: (cell type enhanced, 155.0 nCPM)
- CLSPN: (cell type enhanced, 137.0 nCPM)
- CPAP: (cell type enhanced, 134.0 nCPM)
- CR1L: (cell type enhanced, 17.3 nCPM)
- CRACD: (cell type enhanced, 422.0 nCPM)
- CRYGA: (cell type enhanced, 3.6 nCPM)
- CRYGD (crystallin gamma D): (cell type enhanced, 5.2 nCPM)
- CSF1: (cell type enhanced, 125.9 nCPM)
- CTSW: (cell type enhanced, 139.3 nCPM)
- CYTL1: (cell type enhanced, 49.1 nCPM)
- DDIAS: (cell type enhanced, 15.5 nCPM)
- DEPDC1: (cell type enhanced, 45.0 nCPM)
- DEPDC1B: (cell type enhanced, 55.4 nCPM)
- DIAPH3: (cell type enhanced, 150.9 nCPM)
- DIPK1B: (cell type enhanced, 44.8 nCPM)
- DKC1: (cell type enhanced, 145.6 nCPM)
- DLGAP5: (cell type enhanced, 81.2 nCPM)
- DNA2: (cell type enhanced, 70.7 nCPM)
- DNMT1 (DNA methyltransferase 1): (cell type enhanced, 240.7 nCPM)
- DNMT3B: (cell type enhanced, 55.9 nCPM)
- DOK1: (cell type enhanced, 35.1 nCPM)
- DPPA4: (cell type enhanced, 82.4 nCPM)
- DSCC1: (cell type enhanced, 48.0 nCPM)
- DTD2: (cell type enhanced, 3.0 nCPM)
- DTL (denticleless E3 ubiquitin protein ligase adapter): (cell type enhanced, 117.8 nCPM)
- DUT: (cell type enhanced, 588.7 nCPM)
- E2F1: (cell type enhanced, 19.8 nCPM)
- E2F3: (cell type enhanced, 192.8 nCPM)
- E2F8: (cell type enhanced, 24.6 nCPM)
- EIF5A: (cell type enhanced, 67.3 nCPM)
- EME1: (cell type enhanced, 11.2 nCPM)
- EMID1: (cell type enhanced, 68.2 nCPM)
- ENSG00000282988: (cell type enhanced, 82.7 nCPM)
- EPGN: (cell type enhanced, 25.9 nCPM)
- ERCC6L: (cell type enhanced, 13.6 nCPM)
- EREG: (cell type enhanced, 935.3 nCPM)
- ESCO2: (cell type enhanced, 38.1 nCPM)
- EXO1: (cell type enhanced, 33.8 nCPM)
- EXOC3L2 (exocyst complex component 3 like 2): (cell type enhanced, 27.3 nCPM)
- EZH2: (cell type enhanced, 167.3 nCPM)
- FADS1: (cell type enhanced, 123.2 nCPM)
- FADS2: (cell type enhanced, 150.3 nCPM)
- FAM124B: (cell type enhanced, 27.0 nCPM)
- FANCA: (cell type enhanced, 69.2 nCPM)
- FANCB: (cell type enhanced, 44.4 nCPM)
- FANCD2: (cell type enhanced, 69.7 nCPM)
- FANCG: (cell type enhanced, 8.4 nCPM)
- FANCI: (cell type enhanced, 137.4 nCPM)
- FBXO43: (cell type enhanced, 12.4 nCPM)
- FBXO5: (cell type enhanced, 47.6 nCPM)
- FEN1: (cell type enhanced, 1.5 nCPM)
- FLI1: (cell type enhanced, 736.7 nCPM)
- FOXM1: (cell type enhanced, 48.5 nCPM)
- FREM1: (cell type enhanced, 213.0 nCPM)
- FXN: (cell type enhanced, 4.7 nCPM)
- FYB1: (cell type enhanced, 387.6 nCPM)
- GAB3: (cell type enhanced, 217.8 nCPM)
- GATA1: (cell type enhanced, 82.7 nCPM)
- GATA2: (cell type enhanced, 268.3 nCPM)
- GCSAML: (cell type enhanced, 66.0 nCPM)
- GFI1B: (cell type enhanced, 81.1 nCPM)
- GINS1: (cell type enhanced, 48.8 nCPM)
- GINS4: (cell type enhanced, 28.2 nCPM)
- GIPC3 (GIPC PDZ domain containing family member 3): (group enriched, 18.0 nCPM)
- GJA4: (cell type enhanced, 36.8 nCPM)
- GMFG: (cell type enhanced, 250.6 nCPM)
- GOLGA8O: (cell type enhanced, 2.2 nCPM)
- GP1BA: (group enriched, 80.3 nCPM)
- GPR171: (cell type enhanced, 13.5 nCPM)
- GTSE1: (cell type enhanced, 68.4 nCPM)
- GUCY1B1: (cell type enhanced, 136.9 nCPM)
- H1-3: (cell type enhanced, 275.6 nCPM)
- H1-4: (cell type enhanced, 202.6 nCPM)
- H1-5: (group enriched, 312.7 nCPM)
- H2AC11: (cell type enhanced, 123.1 nCPM)
- H2AC12: (cell type enhanced, 85.2 nCPM)
- H2AC13: (cell type enhanced, 49.9 nCPM)
- H2AC14: (cell type enhanced, 227.1 nCPM)
- H2AC15: (cell type enhanced, 53.1 nCPM)
- H2AC16: (cell type enhanced, 148.2 nCPM)
- H2AC17: (group enriched, 140.4 nCPM)
- H2AC20: (cell type enhanced, 158.6 nCPM)
- H2AC21: (cell type enhanced, 33.6 nCPM)
- H2AC4: (cell type enhanced, 20.0 nCPM)
- H2BC10: (cell type enhanced, 11.4 nCPM)
- H2BC12: (cell type enhanced, 21.8 nCPM)
- H2BC13: (cell type enhanced, 20.7 nCPM)
- H2BC14: (cell type enhanced, 15.9 nCPM)
- H2BC15: (cell type enhanced, 69.5 nCPM)
- H2BC17 (H2B clustered histone 17): (cell type enhanced, 18.0 nCPM)
- H2BC3: (cell type enhanced, 24.4 nCPM)
- H2BC7: (cell type enhanced, 55.7 nCPM)
- H2BC9: (cell type enhanced, 51.6 nCPM)
- H3C11: (group enriched, 22.6 nCPM)
- H3C12: (cell type enhanced, 50.8 nCPM)
- H3C13: (cell type enhanced, 2.5 nCPM)
- H3C2: (cell type enhanced, 189.5 nCPM)
- H3C3: (cell type enhanced, 36.7 nCPM)
- H3C7: (group enriched, 54.4 nCPM)
- H3C8: (group enriched, 62.6 nCPM)
- H4C1: (cell type enhanced, 17.3 nCPM)
- H4C12: (cell type enhanced, 1.1 nCPM)
- H4C13: (group enriched, 8.0 nCPM)
- H4C2: (cell type enhanced, 8.4 nCPM)
- H4C3: (cell type enhanced, 2064.6 nCPM)
- H4C4: (cell type enhanced, 34.6 nCPM)
- H4C5: (cell type enhanced, 48.2 nCPM)
- H4C6: (cell type enhanced, 13.4 nCPM)
- H4C9: (cell type enhanced, 13.2 nCPM)
- HACD1: (cell type enhanced, 85.9 nCPM)
- HASPIN: (cell type enhanced, 6.6 nCPM)
- HELLS: (cell type enhanced, 117.4 nCPM)
- HEMGN: (cell type enhanced, 166.5 nCPM)
- HIRIP3: (cell type enhanced, 66.0 nCPM)
- HJURP: (cell type enhanced, 36.2 nCPM)
- HMGA2: (cell type enhanced, 108.4 nCPM)
- HMGB2: (cell type enhanced, 538.7 nCPM)
- HMGN2: (cell type enhanced, 245.1 nCPM)
- HMMR: (cell type enhanced, 115.9 nCPM)
- HNRNPUL2: (cell type enhanced, 10.4 nCPM)
- HOXA10: (cell type enhanced, 1.4 nCPM)
- HPDL (4-hydroxyphenylpyruvate dioxygenase like): (cell type enhanced, 13.2 nCPM)
- HTR1F: (cell type enhanced, 693.0 nCPM)
- ICAM2: (cell type enhanced, 57.1 nCPM)
- ICAM4: (cell type enhanced, 17.8 nCPM)
- IGSF10: (cell type enhanced, 66.3 nCPM)
- IL2RG: (cell type enhanced, 2.0 nCPM)
- INCENP: (cell type enhanced, 38.8 nCPM)
- INKA1: (cell type enhanced, 54.1 nCPM)
- INPP4B: (cell type enhanced, 1008.6 nCPM)
- ITGA4: (cell type enhanced, 238.2 nCPM)
- KCNQ5: (cell type enhanced, 626.4 nCPM)
- KIF11: (cell type enhanced, 90.1 nCPM)
- KIF14: (cell type enhanced, 66.3 nCPM)
- KIF15: (group enriched, 36.6 nCPM)
- KIF18A: (cell type enhanced, 79.7 nCPM)
- KIF18B: (cell type enhanced, 40.1 nCPM)
- KIF20A: (cell type enhanced, 14.4 nCPM)
- KIF20B: (cell type enhanced, 135.3 nCPM)
- KIF23: (cell type enhanced, 36.1 nCPM)
- KIF4A: (cell type enhanced, 62.2 nCPM)
- KIFC1 (kinesin family member C1): (cell type enhanced, 19.6 nCPM)
- KNL1: (cell type enhanced, 120.0 nCPM)
- KNTC1: (cell type enhanced, 74.4 nCPM)
- LAT2: (cell type enhanced, 76.9 nCPM)
- LIMD2: (cell type enhanced, 1.7 nCPM)
- LMNB1: (cell type enhanced, 130.0 nCPM)
- LMO2: (cell type enhanced, 213.6 nCPM)
- LTBP1: (cell type enhanced, 1987.3 nCPM)
- LTK: (cell type enhanced, 7.8 nCPM)
- MAD2L1: (cell type enhanced, 84.3 nCPM)
- MAPK12: (cell type enhanced, 17.3 nCPM)
- MATR3: (cell type enhanced, 3.7 nCPM); (cell type enhanced, 6.8 nCPM)
- MCM10: (cell type enhanced, 62.8 nCPM)
- MCM2: (cell type enhanced, 62.7 nCPM)
- MCM3: (cell type enhanced, 175.8 nCPM)
- MCM4: (cell type enhanced, 134.0 nCPM)
- MCM5: (cell type enhanced, 89.9 nCPM)
- MCM6: (cell type enhanced, 112.6 nCPM)
- MCM7: (cell type enhanced, 127.5 nCPM)
- MED12L: (cell type enhanced, 2142.2 nCPM)
- MEF2C: (cell type enhanced, 706.9 nCPM)
- MEIS1 (Meis homeobox 1): (cell type enhanced, 607.8 nCPM)
- MELK (maternal embryonic leucine zipper kinase): (cell type enhanced, 38.2 nCPM)
- MFNG: (cell type enhanced, 65.6 nCPM)
- MFSD2B: (cell type enhanced, 45.8 nCPM)
- MINPP1: (cell type enhanced, 79.5 nCPM)
- MKI67: (cell type enhanced, 312.5 nCPM)
- MLC1: (cell type enhanced, 68.3 nCPM)
- MMS22L: (cell type enhanced, 119.6 nCPM)
- MPL: (cell type enhanced, 44.2 nCPM)
- MYB: (cell type enhanced, 102.3 nCPM)
- MYBL2: (cell type enhanced, 62.3 nCPM)
- MYCT1 (MYC target 1): (group enriched, 68.7 nCPM)
- NCAPD2: (cell type enhanced, 77.7 nCPM)
- NCAPG: (cell type enhanced, 65.1 nCPM)
- NCAPG2: (cell type enhanced, 98.9 nCPM)
- NCAPH: (cell type enhanced, 59.8 nCPM)
- NDC80: (cell type enhanced, 62.0 nCPM)
- NEIL3: (cell type enhanced, 18.1 nCPM)
- NFE2: (cell type enhanced, 70.8 nCPM)
- NMI: (cell type enhanced, 106.1 nCPM)
- NMNAT3: (cell type enhanced, 169.7 nCPM)
- NOL4L: (cell type enhanced, 141.9 nCPM)
- NPIPA6: (cell type enhanced, 2.2 nCPM)
- NPR3: (cell type enhanced, 93.0 nCPM)
- NPW: (cell type enhanced, 38.4 nCPM)
- NRIP1: (cell type enhanced, 477.6 nCPM)
- NUDT1 (nudix hydrolase 1): (cell type enhanced, 112.0 nCPM)
- NUP210: (cell type enhanced, 107.7 nCPM)
- OLFM3: (cell type enhanced, 68.8 nCPM)
- OR2T8: (cell type enhanced, 2.7 nCPM)
- OR4D1: (cell type enhanced, 5.0 nCPM)
- ORC1: (cell type enhanced, 23.5 nCPM)
- ORC6: (cell type enhanced, 67.6 nCPM)
- P2RX1: (cell type enhanced, 93.7 nCPM)
- P2RY1: (cell type enhanced, 36.1 nCPM)
- P2RY14: (cell type enhanced, 234.0 nCPM)
- PARP15: (cell type enhanced, 36.0 nCPM)
- PARPBP (PARP1 binding protein): (cell type enhanced, 80.2 nCPM)
- PARVB: (cell type enhanced, 192.1 nCPM)
- PDIA5 (protein disulfide isomerase family A member 5): (cell type enhanced, 106.5 nCPM)
- PDZD8: (cell type enhanced, 487.3 nCPM)
- PECAM1: (cell type enhanced, 170.0 nCPM)
- PHF19: (cell type enhanced, 53.0 nCPM)
- PIEZO2: (cell type enhanced, 220.0 nCPM)
- PIF1: (cell type enhanced, 13.0 nCPM)
- PIK3R6: (cell type enhanced, 22.9 nCPM)
- PIMREG: (cell type enhanced, 12.8 nCPM)
- PKMYT1: (cell type enhanced, 24.9 nCPM)
- PLEK: (group enriched, 1905.8 nCPM)
- PLK1: (cell type enhanced, 36.9 nCPM)
- PLK4: (cell type enhanced, 34.8 nCPM)
- PLXDC2: (cell type enhanced, 1608.3 nCPM)
- POLE: (cell type enhanced, 60.6 nCPM)
- POLE2: (cell type enhanced, 134.5 nCPM)
- POLQ (DNA polymerase theta): (cell type enhanced, 110.8 nCPM)
- PPIF: (cell type enhanced, 239.2 nCPM)
- PPP3R1: (cell type enhanced, 8.7 nCPM)
- PRC1: (cell type enhanced, 48.4 nCPM)
- PRIM1: (cell type enhanced, 42.8 nCPM)
- PRKAR2B: (cell type enhanced, 380.1 nCPM)
- PRKCQ: (cell type enhanced, 177.3 nCPM)
- PRR11: (cell type enhanced, 40.5 nCPM)
- PRSS57: (cell type enhanced, 65.7 nCPM)
- PRTFDC1: (cell type enhanced, 94.9 nCPM)
- PSKH2: (cell type enhanced, 11.0 nCPM)
- PSTPIP2: (cell type enhanced, 300.5 nCPM)
- PTPN7: (cell type enhanced, 64.7 nCPM)
- PWP2: (cell type enhanced, 5.5 nCPM)
- PXT1: (cell type enhanced, 6.9 nCPM)
- RAB27B: (cell type enhanced, 377.4 nCPM)
- RAB33A: (cell type enhanced, 11.7 nCPM)
- RAB37: (cell type enhanced, 54.8 nCPM)
- RAB8A: (cell type enhanced, 189.7 nCPM)
- RAC2: (cell type enhanced, 216.3 nCPM)
- RAD51: (cell type enhanced, 31.5 nCPM)
- RAD51AP1: (cell type enhanced, 50.8 nCPM)
- RAD54B: (cell type enhanced, 23.6 nCPM)
- RBL1: (cell type enhanced, 111.7 nCPM)
- RBM27: (cell type enhanced, 7.9 nCPM)
- RBPMS2: (cell type enhanced, 94.9 nCPM)
- RECQL4: (cell type enhanced, 12.2 nCPM)
- RFC4: (cell type enhanced, 48.8 nCPM)
- RFLNB: (cell type enhanced, 3.9 nCPM)
- RIN3: (cell type enhanced, 213.7 nCPM)
- RNASEH2A: (cell type enhanced, 7.2 nCPM)
- RNF130: (cell type enhanced, 1108.7 nCPM)
- RNF220: (cell type enhanced, 485.1 nCPM)
- RRM2: (cell type enhanced, 121.7 nCPM)
- RSU1: (cell type enhanced, 402.7 nCPM)
- RTN1: (cell type enhanced, 355.7 nCPM)
- RUMY2: (cell type enhanced, 7.3 nCPM)
- RUMY4: (cell type enhanced, 4.9 nCPM)
- RUNX1: (cell type enhanced, 1572.8 nCPM)
- SAPCD2: (cell type enhanced, 12.0 nCPM)
- SCML2: (cell type enhanced, 44.1 nCPM)
- SGO1: (cell type enhanced, 44.9 nCPM)
- SGO2: (cell type enhanced, 72.5 nCPM)
- SHCBP1: (cell type enhanced, 54.1 nCPM)
- SKA1: (cell type enhanced, 3.4 nCPM)
- SKA3: (cell type enhanced, 36.1 nCPM)
- SLA2: (cell type enhanced, 69.8 nCPM)
- SLC22A16: (cell type enhanced, 18.1 nCPM)
- SLC24A3: (cell type enhanced, 956.1 nCPM)
- SLC30A5: (cell type enhanced, 188.0 nCPM)
- SLC37A1: (cell type enhanced, 221.7 nCPM)
- SLC39A3: (cell type enhanced, 2.6 nCPM)
- SLC43A3: (cell type enhanced, 4.9 nCPM)
- SLC44A1: (group enriched, 1004.7 nCPM)
- SLFN11: (cell type enhanced, 58.9 nCPM)
- SMC2: (cell type enhanced, 187.1 nCPM)
- SMC4: (cell type enhanced, 283.4 nCPM)
- SOS1: (cell type enhanced, 1356.1 nCPM)
- SPC24: (cell type enhanced, 31.0 nCPM)
- SPDL1: (cell type enhanced, 59.3 nCPM)
- SPN (sialophorin): (cell type enhanced, 9.8 nCPM)
- ST6GAL2: (cell type enhanced, 149.0 nCPM)
- ST8SIA6: (cell type enhanced, 315.1 nCPM)
- STAC: (cell type enhanced, 87.1 nCPM)
- STAT5A: (cell type enhanced, 102.1 nCPM)
- STIL: (cell type enhanced, 62.9 nCPM)
- STXBP5: (cell type enhanced, 799.7 nCPM)
- SUV39H1: (cell type enhanced, 14.3 nCPM)
- TAL1: (cell type enhanced, 70.5 nCPM)
- TATDN2: (cell type enhanced, 1.5 nCPM)
- TBXAS1: (cell type enhanced, 417.6 nCPM)
- TEC: (cell type enhanced, 353.8 nCPM)
- TEDC2: (cell type enhanced, 10.4 nCPM)
- TESPA1: (cell type enhanced, 117.8 nCPM)
- TFEC: (cell type enhanced, 86.1 nCPM)
- TFR2: (cell type enhanced, 40.9 nCPM)
- TGFB1 (transforming growth factor beta 1): (cell type enhanced, 421.2 nCPM)
- TICRR: (cell type enhanced, 20.2 nCPM)
- TIMELESS: (cell type enhanced, 39.9 nCPM)
- TK1: (cell type enhanced, 80.5 nCPM)
- TMC8: (cell type enhanced, 58.4 nCPM)
- TMPO: (cell type enhanced, 282.7 nCPM)
- TMSB15A: (cell type enhanced, 21.7 nCPM)
- TMSB15B: (cell type enhanced, 4.0 nCPM)
- TONSL: (cell type enhanced, 4.2 nCPM)
- TOP2A (DNA topoisomerase II alpha): (cell type enhanced, 334.6 nCPM)
- TPX2: (cell type enhanced, 157.6 nCPM)
- TRAIP: (cell type enhanced, 11.4 nCPM)
- TROAP: (cell type enhanced, 24.4 nCPM)
- TRPC6: (cell type enhanced, 129.9 nCPM)
- TSPAN32: (cell type enhanced, 85.4 nCPM)
- TTC27: (cell type enhanced, 309.0 nCPM)
- TTK: (cell type enhanced, 55.4 nCPM)
- TXK: (cell type enhanced, 141.0 nCPM)
- TYMS: (cell type enhanced, 335.1 nCPM)
- UBASH3B: (cell type enhanced, 256.8 nCPM)
- UBE2C: (cell type enhanced, 337.6 nCPM)
- UBE2T: (cell type enhanced, 74.7 nCPM)
- UHRF1: (cell type enhanced, 24.5 nCPM)
- UNC13D: (cell type enhanced, 77.9 nCPM)
- UTS2: (cell type enhanced, 8.1 nCPM)
- VANGL1: (cell type enhanced, 60.1 nCPM)
- WAS (WASP actin nucleation promoting factor): (cell type enhanced, 68.2 nCPM)
- WASH6P: (cell type enhanced, 45.1 nCPM)
- WDHD1: (cell type enhanced, 95.1 nCPM)
- WDR76: (cell type enhanced, 62.4 nCPM)
- WFDC1: (cell type enhanced, 67.3 nCPM)
- XK: (cell type enhanced, 36.8 nCPM)
- XRCC2: (cell type enhanced, 101.9 nCPM)
- XRCC3: (cell type enhanced, 39.0 nCPM)
- ZEB2: (cell type enhanced, 1110.0 nCPM)
- ZFPM1: (cell type enhanced, 191.2 nCPM)
- ZNF367 (zinc finger protein 367): (cell type enhanced, 49.7 nCPM)
- ZNF492: (cell type enhanced, 8.0 nCPM)
- ZNF660: (cell type enhanced, 1.5 nCPM)
- ZNF724: (cell type enhanced, 7.9 nCPM)
- ZNF730: (cell type enhanced, 53.5 nCPM)
- ZNF792: (cell type enhanced, 6.8 nCPM)
- ZNF804A (zinc finger protein 804A): (cell type enhanced, 307.7 nCPM)
- ZNF816: (cell type enhanced, 1.5 nCPM)
- ZNF850: (cell type enhanced, 31.6 nCPM)
- ZWINT: (cell type enhanced, 80.3 nCPM)

Gene class: Elevated expression in Megakaryocyte progenitors (cell type)
